Organism: Mus musculus
Source: MSigDB 2026.2.Mm, Mammalian Phenotype Ontology

Members (230):
Slitrk6, Myo15a, Ercc6, Kl, Large1, Gas2, Slc12a6, Cib2, Smpx, Tgif1, Ednra, Slc44a2, Phex, Slc26a5, Rpl38, Bsn, Srrm4, Igf1, Sptbn4, Kcnma1, Barhl1, Notch3, Ush1g, Zfyve26, Tectb,
Col9a1, Tbx1, Col4a3, Slc17a5, Cdkn2d, S1pr2, Usp53, Rdx, Elmod3, Col2a1, Fscn2, Apoe, Mir96, Fos, Prps1, Map3k1, Ngfr, Rere, Gabrb2, Tmtc4, Whrn, Gpsm2, Fbxo2, Chd7, Opa1,
Timm8a1, Ptprq, Snap25, Lhfpl5, Dlx1, Abhd12, Gabra5, Wars2, Cldn9, Mpzl2, Atp6v0a4, Espnl, Sox2, Eya2, Isl1, Fbxo11, Kcnq4, Gfi1, Nr2f1, Sall1, Espn, Atf2, Slc17a8, Fzd4, Tshr,
Crmp1, Gabrb3, Casp3, Grxcr1, Ift56, Slc19a2, Slc7a14, Nisch, Aqp4, Grxcr2, Tomt, Ceacam16, Fgf20, Idua, Tmc1, Trpv4, Myh9, Thrb, Dnajc5, Synj2, Elmod1, Ctsd, Bdnf, Foxi1, Actb,
Otos, Klc2, Map1b, Ube3b, Slc4a2, Grid1, Col4a4, Clrn1, Psap, Lmna, Fam20c, Kcnj10, Ercc8, Slc4a10, Atp2b2, Eps8l2, Cdh23, Pjvk, Ildr1, Fign, Kcne1, Scube3, Cacna1d, Hpn, Scarb2,
Tmie, Tprn, Alg10, Ercc1, Arsa, Axin1, Lrp2, Otoa, Slc26a4, Wbp2, Gata3, Col1a1, Sod1, Clrn2, Nog, Nptn, Ikzf2, Col11a2, Celsr1, Mcoln3, Tmem63b, Loxhd1, Pax8, Wdr45, Osbpl2,
Msrb3, Slc25a13, Mpv17, Eya1, Hgf, Ednrb, Bmp4, Slc4a11, Slc7a8, Cldn14, Esrrg, Wfs1, Ppip5k2, Gjb6, Prkra, Fam107b, Pmp22, Mif, Ror1, Ush1c, Marveld2, Ndp, Csf1r, Actg1, Serac1,
Cdkn1b, Myo3a, Mecom, Alms1, Ripor2, Fgfr3, Adgrv1, Slc12a7, Pou3f4, Cmah, Lmx1a, Tnfrsf11b, Acan, Clec16a, Tecta, Nek5, Pou4f3, Scn8a, Cldn11, Cs, Pls1, Atoh1, Slc12a2, Ctnnb1, Otog,
Rest, Hars1, Pcdh15, Tmprss3, Strc, Tub, Otof, Tfap2a, Kcnq1, Baiap2l2, Sall4, Emx2, Pdzd7, Pou1f1, Myo7a, Enpp1, Naglu, Ocm, Ldah, Myo6, Triobp, Six1, Clic5, Tubb4b, Cdc14a,
Plscr5, Tmem145, Gusb, Kit, Tmem43

Set: MP_IMPAIRED_HEARING
reduced ability to perceive auditory stimuli
Exact source: MP:0006325
